Organism: Rattus norvegicus
Source: Gene Ontology annotations
Aspect: molecular function
Evidence codes: IBA biological aspect of ancestor; IEA electronic annotation; ISO sequence orthology; ISS sequence or structural similarity

Genes annotated directly (3):
- Apaf1 (apoptotic peptidase activating factor 1): enables, IEA; ISO
- Casp8ap2 (caspase 8 associated protein 2): enables, IEA; ISO
- Ctsh (cathepsin H): enables, ISS; IBA; IEA; ISO

Genes annotated directly: enables, ISO (4):
Atp2a3 Casp8 Ngf Nkx3-1

GO term: cysteine-type endopeptidase activator activity involved in apoptotic process
Binds to and increases the rate of proteolysis catalyzed by a cysteine-type endopeptidase involved in the apoptotic process.
Identifier: GO:0008656
Parent terms: is a peptidase activator activity involved in apoptotic process; is a cysteine-type endopeptidase regulator activity involved in apoptotic process
